adult T-cell leukemia/lymphoma
Mus musculus, Alliance of Genome Resources disease annotations

A T-cell acute leukemia that results in abnormal increase of lymphocytes, derives from T-cells, has material basis in human T-cell leukemia virus type 1 (Deltaretrovirus priTlym1), which is transmitted by sexual contact, transmitted by contaminated needles used by intravenous-drug users, and transmitted by breast feeding. The infection results in formation of skin lesions.

Identifier: DOID:0050523
Synonyms: acute T-cell leukemia lymphoma, HTLV I associated; adult T-cell leukemia; Adult T-cell leukemia/lymphoma (HTLV-1 positive); adult T-cell leukemia-lymphomas; adult T-cell leukemias; ATLL
Parent terms: is a T-cell acute lymphoblastic leukemia; is a viral infectious disease
Evidence codes: IEA electronic annotation

Associated genes (16):
- Jak3 (Janus kinase 3): implicated via orthology, IEA based on JAK3 (Hsa)
- Cd274 (CD274 antigen): marker via orthology, IEA based on CD274 (Hsa)
- Il6 (interleukin 6): marker via orthology, IEA based on IL6 (Hsa)
- Tal2 (T cell acute lymphocytic leukemia 2): implicated via orthology, IEA based on TAL2 (Hsa)
- Myb (Myb proto-oncogene, transcription factor): marker via orthology, IEA based on MYB (Hsa)
- Cd80 (CD80 antigen): implicated via orthology, IEA based on Cd80 (Rno)
- Tlx1 (T cell leukemia, homeobox 1): implicated via orthology, IEA based on TLX1 (Hsa)
- Cd86 (CD86 antigen): implicated via orthology, IEA based on Cd86 (Rno)
- Cd68 (CD68 antigen): marker via orthology, IEA based on CD68 (Hsa)
- Foxp3 (forkhead box P3): marker via orthology, IEA based on FOXP3 (Hsa)
- Cd163 (CD163 antigen): marker via orthology, IEA based on CD163 (Hsa)
- Il10 (interleukin 10): marker via orthology, IEA based on IL10 (Hsa)
- Fas (Fas cell surface death receptor): implicated via orthology, IEA based on FAS (Hsa) | marker via orthology, IEA based on FAS (Hsa)
- Trp53 (transformation related protein 53): implicated via orthology, IEA based on tp53 (Dre)
- Notch1 (notch 1): implicated via orthology, IEA based on NOTCH1 (Hsa)
- Il5 (interleukin 5): marker via orthology, IEA based on IL5 (Hsa)
